H3K4me3_Breast vHMEC (part 1 of 2)
Homo sapiens, Harmonizome dataset Roadmap Epigenomics Histone Modification Site Profiles

Set type: histone modification site profile
Association: gene-histone modification site profile associations by modification of histone near gene in cell or tissue
Measurement: histone DNA-binding by ChIP-seq

Genes (5236):
IRF2BP1, EDIL3, RPS23, NKX1-2, METAP2, VTI1A, GPR155, ZDHHC12, ZNF620, CHGB, RANBP3, WDR55, NBPF15, AHSA2P, MIR4479, MIB2, CCDC169-SOHLH2, GNAS-AS1, LIMD2, TMEM17, UNC5A, PTGER2, NOC2L, GLT8D1, SYDE1,
HELZ, ZNF491, ZNF223, BCLAF1, SEPTIN3, KMO, TMEM185A, RPUSD4, VAT1L, MMUT, CHTF18, TYW2, ZBBX, CCDC174, SIX5, STAG3L1, SESN3, SCAND2P, NXT1, EEF1B2, FBXO25, SH2D5, SRD5A1, OASL, OAZ2,
FAXC, PRKCSH, S100PBP, SASH1, MAPK8IP1, RHNO1, MMP16, XYLB, SIX3, ITPR1, IMPACT, ROCK1P1, KLC4, ANKS1B, BEX1, MYLIP, SPATA24, TIMELESS, TRMT10C, KIF26B, ZWINT, ATG10, PSMD10, POLL, LINC00475,
CWC25, PTAFR, TUBG2, CDKL2, ATG4A, DYNC2I1, SPHK1, DHX35, MRPL20, TMEM106B, CCDC93, USP18, JRKL, INCENP, SLC40A1, SERPINB13, FANCG, TIMM17B, JAK2, STAT3, SNORD68, DENND11, GPS2, ARHGAP1, ZNF527,
CMYA5, ADISSP, NAGK, SPSB3, ADGRB3, PFKM, SLC71A1, COPZ1, GSTM4, TAB1, SEPTIN5, NSMF, SLC25A42, EEF1AKMT3, NUP214, NATD1, DGUOK, CCDC169, RAB30, ISM1, POP4, HAUS8, UFM1, GPR27, C6orf89,
EXOSC5, PLA2G7, MTRR, EPB41L4A, GPS1, CCS, FAHD2B, SIK3, CNKSR2, ZNF169, KDM8, TST, ETNK2, ACSF3, MRPS7, NLRP14, ANKRD36B, MTIF3, VSIR, ZBTB49, SMAGP, TLCD5, ZNF226, ARMC9, FAM53A,
TFPT, RASGEF1B, PSMA3-AS1, RFX3, ZNF709, GPER1, SDF2, CHCHD5, LRRC8B, GRIA3, ING4, NFKBIZ, RUFY2, SCN8A, PLAAT3, ISYNA1, LOC100507501, SIRT5, BBS12, SLC2A13, NCAPD2, LPCAT3, KIF18A, PACS2, NME5,
SF3B1, FBXL9P, ZNF395, ELP5, RIMS3, AKT1S1, BLTP2, PPFIA3, B4GALT6, DOCK1, THAP12, RPAP2, SLC2A10, SPNS1, FOXK2, POGLUT2, PDE4D, ZNF614, GLB1L, BUD31, RTF1, DUSP8, POMK, RAPGEF2, AAMP,
UROS, DHDH, ZNF20, ZNF621, CCDC117, NCAPG, THBD, NQO1, EIF4A3, PROX1, DDX55, FCHSD1, RAB9B, TCN2, MIR4466, VPS26B, SLC25A4, ST7-AS1, FRS3, ANKEF1, PEBP1, C19orf25, CSTF2, PMM1, EEFSEC,
PAF1, DPCD, MRM3, TTC29, PCNT, C4orf46, SPIRE2, PLCE1, RIPOR2, TXN2, POU6F1, ZCCHC18, IFIH1, SART1, RSPH4A, MDH1, C6orf62, NEURL1, ELMOD3, MRPL9, GPC2, ARHGEF37, INTS14, PSKH1, GOLGB1,
PHTF1, PTCD1, GPR153, CA5B, KRT23, TTLL3, INPP5J, JHY, CCDC74A, PCBD2, PUS10, RBM43, MTMR10, CIB1, GSK3A, VPS37D, EVA1C, BCL3, DYNLT3, ZFYVE28, HSDL1, ZNF845, IGF2R, CEP104, PTPRM,
IFTAP, LIMK1, PGAP3, LOC344967, MIR2117, FHIP1A, MANBAL, RPSAP52, SLC25A23, FAM161A, BORCS7, PACS1, RGL2, RIMOC1, G0S2, EPG5, CCNQ, C8orf48, NRXN2, HPS3, RCOR3, ERCC3, CLU, SYPL2, PSENEN,
ZNF230, PKN3, INKA2, GRIPAP1, ANKS3, TXNRD2, CDK11B, CEP85, PGPEP1, UBE2V1, RHBDD1, GOLM2, AFAP1L1, TIMM29, ZNF559-ZNF177, VTRNA2-1, BAG4, ALPK1, FANCI, PABPC1L, PPME1, CASC3, LGMN, CDK8, IDS,
APEX1, MFSD1, LMBR1, CERK, CHFR, MYO1D, ADAM17, PBRM1, SH3BGRL2, ZBED5, ELOVL1, KCNJ10, ZNF442, RBM42, KIF24, TAPT1, NOP9, MTCP1, VAMP3, APLN, ZBTB7B, ESRP1, PPP1R21, THOC7, CYP2S1,
ZBTB8B, UBN1, WDR26, SSNA1, CDPF1, PRDM2, POMGNT2, STX17, NSUN3, DDX11, SEPTIN7P2, ZC3HC1, TMEM52, TLR6, ZSCAN22, RHPN1, B4GALT7, INAFM1, CTNNBL1, RNF122, GNL3, QRSL1, MRPS21, ZNF225, TRIAP1,
CHST6, GTF2F1, ARIH2OS, MIR1260B, CHTF8, PLAAT4, ANXA4, HACL2, PLIN3, FOXM1, MEX3B, ATG4C, SPTLC1, CAT, SLC12A2, MPV17, WASHC5, FIBIN, RPL30, PLEKHO1, CCDC107, MAST3, PPHLN1, SEMA6A, AASS,
IL6, YIPF3, YTHDC2, TAPBPL, PPCDC, CFAP91, ZNF197, MYCL, C12orf42, ACCS, ZNF7, METTL1, C1orf56, PRPF40B, SCN4B, BTBD6, PARP9, CMSS1, TWSG1, PIGG, FZD2, DNM3, AP1AR, DARS2, MSI1,
PMS2, SNORA14B, AXDND1, NUSAP1, MIA2, CTNS, SLC29A2, TEX264, DLX1, CDC42SE2, CHST10, ZNF160, RECQL5, PON2, C11orf65, NIPAL4, ZNF589, TSEN34, CYP1B1, DNAAF9, ZFP3, ASPHD2, RALYL, ANKRD16, ZNF627,
GORAB, POLR2J, MRTFB, LSM4, DNAJC5, EFR3B, PCMTD2, MRPL18, MTG2, AS3MT, RABL2B, C19orf47, CPSF2, IGFBP3, DXO, TMEM175, MBOAT1, DUSP23, NIPSNAP3A, SMG6, FCSK, HINT2, BORCS7-ASMT, TARS2, GPAT4,
ZBED8, TMEM150C, C16orf46, RAD52, CCDC122, CYB561A3, PDAP1, NOL3, CPE, SYNE1, ACO1, SAMM50, CEP41, ALG11, CTSF, BORCS8, MARK4, ERBB3, MITF, METTL23, PRDX6, CKAP4, ALG3, CYB5A, HSPA1L,
KIAA1328, NOL4L, CFAP210, SERAC1, PELI2, NXNL2, CBX2, PITPNB, DEF8, DOCK8, ZNF444, THOC1, INVS, GARRE1, PRPF8, INO80B, SLC16A10, HS2ST1, ERCC6L2-AS1, ZNF702P, GLOD4, TTLL5, MMP25, NFAT5, SLC25A21,
KCTD14, MTERF1, FSIP1, TMEM139, MT1F, BBS5, DUSP18, BTBD9, XKRX, VAMP4, ZNF815P, CTNNBIP1, ELL3, FNIP2, ALDH6A1, NT5C3A, ZEB1, ERLIN2, PRORP, AUP1, HDAC3, RIC8A, DNAH7, SNORD52, C1R,
BICDL1, ZNF480, ESR2, CLPSL2, NEURL1B, ZNF252P-AS1, COL8A1, AARD, FAIM, RMDN3, DTX3, SACM1L, POMT2, LDB1, NSMCE3, CDK9, RIC3, HERC2P2, CITED2, SLC25A39, HARS2, ATRNL1, CREG2, SLC9A8, ZNF354C,
CLBA1, GFPT1, AJAP1, IFI27L2, IDNK, ABCG2, TSNARE1, OTULINL, PYROXD1, ZFHX3, DCAF11, DNMT3B, RUBCNL, ARHGAP26, TIGD7, POLRMT, DNAI7, TECPR2, HAR1B, RRN3, PPP4R4, SOWAHC, HOMEZ, NRDE2, CCNF,
GNAZ, NFS1, SWAP70, NICOL1, NSMCE4A, LRRC61, MVB12B, PCBD1, BTN3A3, PTPRO, CCDC83, ATP11B, DCHS2, ETV4, RNF138P1, DMAP1, RICTOR, RNF32, COPS9, KLHDC2, NUDT2, NANP, EFHD1, SLC39A11, PIGF,
SLC67A2, ZNF875, MX1, TMEM54, TUBBP5, SH3D19, QSOX1, RABL6, RPLP2, SLC25A27, ZMYM5, SMIM29, TUBB6, CHPT1, NAA50, STUB1, COL27A1, RADIL, GPN3, SERHL2, POLR3K, ZNF266, STRBP, H2AZ2, TBCK,
EXOSC1, SHLD1, MRPS9, TEAD2, GON7, ATP6AP2, SAP30BP, HEATR6, ACTR1A, TFAP4, PRKRIP1, NUDT7, COX15, RHBG, CDK11A, FKBP15, FBXO36, ALKBH6, PYGO2, NDUFAF3, CCDC43, EMC6, CLPB, PHF11, FAM151B,
STPG2, FBXO45, SLC6A20, FAM66B, PIGX, SGSM1, LAP3, KLHL22, FAM217B, VMA12, PYROXD2, TRIM21, SMIM11, NCAPD3, CRYL1, PEX39, CEP170, TBL2, LZTFL1, NEK10, ELOVL2, PIP4P2, ARID3A, PSMC3, NLRP1,
LY6E-DT, CYTH2, BIRC2, HACL1, SCN1B, FAM117B, MRTFA, MARK1, DMD, SYNM, MORN2, SNTB1, MAN1A1, MYLK, COQ8A, IFT70B, TCEAL3, LGALS3BP, MIR4664, FANCD2, SLC2A4, CALCOCO1, PELO, CDK20, KDSR,
BOLA3, ADA, SLC48A1, GPR68, ZNF286B, PSME1, NMNAT3, TMEM268, PXYLP1, SLCO4A1, ZNF691, RAD51D, YIPF1, ZNF358, KLHDC9, SYT14, CIAPIN1, ZFYVE19, ERMARD, BLVRA, ZFP62, DNAJC3, RNF157, PNPLA4, CCDC180,
CARD16, NELFCD, DISP1, OR7E91P, CENPH, LIAT1, TIGD6, USP42, DRC9, NUDT14, FAM89A, TTC13, ARF4, SMG9, CCDC121, NCBP1, DYNLT1, SNORA57, RAB3C, MTNAP1, ZNF281, ENDOD1, SCARNA16, TLK2, CDCA5,
HMG20A, COX4I1, MRAP2, SRFBP1, ZPBP, ZNF446, TCEANC2, SPG7, RAD51AP1, SOWAHA, HACD1, OSBPL11, C1GALT1C1, AFG2B, ROGDI, ZRSR2, SLC38A12, THSD1P1, CDKN1C, MRPS16, RBKS, CLASP1, C19orf44, ALG14, KRT10-AS1,
FAM81A, LOC728752, MAPKAPK5-AS1, SNORD28, RGCC, C5orf22, GATB, RAB15, ZMPSTE24, STT3B, ZNF345, POMP, GGACT, PIGC, FBXO8, RNF123, RFWD3, PET100, RWDD1, NEU1, MCM8, MOSPD2, ASCC2, MTX1, PLS1,
LOC643542, LOC285626, C19orf73, ZNF519, DDX23, GEMIN8, INSM2, GET1, NT5M, CYP4V2, RABGEF1, LOC100128398, KCTD15, SNRPA, HOXD1, SRD5A3, ZNF321P, ZNF337, TMEM221, SPTSSB, MN1, TMEM87A, PCBP4, NSMCE2, DCUN1D3,
GGH, PCDHA4, UGT1A6, STK11IP, FBXO44, CREBL2, RHBDL3, FAM43A, FBXO17, RUVBL1, PTGFR, ENOX1, DACT1, PRR19, SPRING1, TP53, TPRKB, HAUS4, MIR4761, TADA3, LOC100288842, SLIRP, COPG2, SFR1, RECQL,
OVOL2, CCDC167, NPL, TXNRD1, MGAT2, TRIM37, ZNF549, RBM47, ZNF140, GINS4, BIVM, FAM47E-STBD1, PSRC1, PHC1, ARMH1, ARMC6, SUPT6H, ATP8B3, MTMR1, SELENOF, ERLIN1, KCNS3, GTF2IRD1, CCDC159, ARMH4,
ANKRD37, PFN4, COXFA4, MTHFD2L, PIGP, VDAC1, CIMAP3, APOM, TMED8, SLC7A2, MIR4505, AGR2, TMEM160, RIOK2, HDHD2, MCPH1, DNAH11, SYT9, EIF2D, C21orf58, FAM168A, TMEM121B, DACH2, GBGT1, LOC100288846,
RAB6B, RASA1, MSH3, ARV1, PARP16, SAMD5, EMC8, CDK5RAP2, CHCHD6, UBR7, VWA2, PRMT7, ZNF488, LOC730101, METTL15, ABCB8, ZNF18, TNIK, LRRC3, APBB1, KLF2, LOC100499484, C3orf62, ARNT2, PRPSAP1,
ILF3, NIPSNAP2, EPB41, CRISPLD1, IDH3A, DNAI3, ANKRD19P, LINC00240, LCORL, SNORA16A, POLE4, CLTCL1, KIF20A, GRK5, ARRDC1-AS1, TPTE2P1, AK7, DNAL1, MAU2, QTRT1, NUDT15, TRAPPC2, TGM2, STAG3L3, MVK,
ZNF300P1, MATN2, ATP6V1D, PTGS1, NTN4, ZNF263, CPS1, STAG3L2, KANK3, ZNF324B, BNIP3L, LPAR2, PIK3R4, INSIG2, UTP15, SEH1L, TCEAL8, ODR4, PLAAT1, DBI, LIN7B, SENP3, CDKL5, PTDSS2, KLHL26,
POGLUT3, ACVR1C, ZNF24, SNORD12, TENT4A, QSOX2, INTU, FOXN3, KCTD10, TMED4, ARPC1B, XPO4, C22orf23, GRK6, FNDC1, RAP1GDS1, TRPV4, HS3ST3A1, FICD, APIP, FHIP2B, TIMM17A, LSM14B, TYSND1, MIR1470,
CDC50B, CCNJL, MPI, CFAP43, LRRC42, PGM5, H4C3, SLC25A15, ADPRM, ASH2L, RAC3, MBD4, TRIP11, OGDH, ARHGEF16, SLMAP, CENPC, BPHL, RNASET2, RER1, TUBA1A, EBF3, TMEM179B, LARS2, CXCL3,
C16orf95, ZNF501, NOP53, SLC25A48, CMTM8, ZNF93, PNKD, DHRS1, SLC4A3, RAB36, PPP1R35, TPMT, EXD3, ZFTA, NUCB2, TMEM138, KCNK15, AASDH, SHMT1, SLC31A1, FAM149B1, HECTD2, SCN9A, BMPR1B, MTAP,
POLR3F, RAPGEF4, POLR1D, GRID1, LRRC8D, ZNF204P, NDUFA1, DCAKD, ERC2, ENDOV, DYRK1B, TPD52L1, FIRRM, RAB11B, TSC1, COA1, CNPY4, WASH2P, MINDY4, SGPP2, CDON, ZNF572, INTS10, PROCR, DIRAS3,
SPRY4, HAPLN3, NAT9, PLCD1, ZSCAN32, IPPK, RHOBTB3, ONECUT1, IL4I1, CCDC62, ESYT3, CEP78, CACFD1, ITM2C, DBNDD1, SLC16A5, SQSTM1, NMRK1, WBP2, ARID3B, HOXD8, ZNF804A, CHN1, SH3GL3, ZGRF1,
ARAP1, AURKB, ZNF28, NQO2, VASH1, GKAP1, SLC12A9, PHF7, SLC52A2, CYFIP2, TPPP, LOC154761, PRR13, PRXL2B, SCNN1B, ZNF500, FLJ21408, GNAI3, NR2F1, ZNF107, XK, MKKS, ZFPL1, RUNDC3A, FAAP100,
PHB1, FMC1, SRGN, ARMC10, GPATCH11, MGME1, PGM2L1, ACOT8, RFX5, NMRAL2P, RBM24, PIGZ, TTC3, PAQR3, STK32C, NUDCD1, NEU3, TYRO3, IDE, ABHD12B, INTS1, EEIG2, NEDD1, ZNF322, SLC1A1,
CIC, EID3, WARS2, ZSCAN25, NEK2, RHOG, RALGAPA2, SLC35F3, CAMK2N2, TUBG1, PSMD2, LOC100287015, PRELID1, SLC25A11, CCDC110, H2BC12, RBM33, MIR574, DYNLRB2, GAA, NGDN, GDNF, LIN52, SHISA5, BMAL1,
SMC5, NDUFA10, S1PR3, NUBP2, FBN1, DCLRE1B, ATPAF1, CBX7, GAB2, MAPKAPK3, SPATC1L, CCDC80, NBPF1, BACE1, HS1BP3, CAB39L, TOMM70, ACOT1, CHAC2, ZNF234, RTTN, LOC643770, ARID4A, CARINH, OPHN1,
MRGBP, RBM7, CYB5D1, ZNF816-ZNF321P, CUX1, ING3, ARSK, MCTS2, PIGA, NKAPD1, CEBPZ, SCAF11, KBTBD6, MICU3, GRIN2A, ZNF747, FLJ37035, LEKR1, FMO5, MPC1, ATP1A3, EIF2B5, MZT2B, LINC00685, RPGRIP1L,
INPPL1, SPAG7, ZNF84, POLR2J2, FRY, SLC25A29, HEY1, HERC6, LIN9, METTL13, ARHGAP23, GTF2H3, LOC202181, ING2, OLFML2B, SOWAHD, FCHO2, NUDT5, CDADC1, DHX38, ANKRD42, COQ9, EPOP, PTCD2, CYP7B1,
TNFAIP1, BLVRB, TRAPPC8, SCLY, COL4A2, SZT2, HMBS, RET, ATP5F1C, ADI1, RAB31, TSPYL2, FHAD1, TEAD3, ZNF468, PMVK, HELLS, ADCY9, STK16, GFUS, H2AC15, RFK, LOC100506023, CABLES2, HNRNPUL2-BSCL2,
SLC25A32, CDC20B, ARHGAP42, SUGT1P1, KLHL8, VIRMA, CRYZ, MICOS10-NBL1, CORO2A, RPL28, NOP16, BST1, LAMP3, DHX29, PPAN-P2RY11, UQCR10, ZNF429, PAOX, HMBOX1, CSPG4, DENND2C, CFAP299, RAPGEF5, ATR, TEAD4,
ZNF883, PMS2P4, CCT6A2P, KIFAP3, ERN1, SERP1, RFTN1, CENPBD1P, COXFA4L3, PGBD2, C5orf15, PTGS2, RABIF, ZNF565, ZNF304, PCIF1, PPP1R3C, HENMT1, ALG1, TET1, KIAA0513, PPFIA1, PSD3, LRCH3, NAA40,
ZNF302, AP5M1, MED10, TK1, SNX8, KANK2, ZNF471, HYAL3, ADGRA2, CD2BP2, ZNF506, SNORD54, CYB5D2, FGD6, INSR, HAX1, SBDS, ANKRA2, ARRB1, CIMIP6, CTDNEP1, FGFR4, GSDMC, PTER, MYZAP,
NNT, EMSY, PAMR1, TVP23B, SUCLG1, TCAIM, SPATA4, RNF115, RASGRF2, NHSL1-AS1, SBK1, NEO1, ZNF148, MANEA, CPSF3, OSBPL6, LOC100132352, RSPH1, KCNC4, SCN3B, CFDP1, KIAA1549, DDI2, PRR14, PTPN23,
ZSWIM5, SELENOT, NME3, ZNF780B, ZDHHC14, JDP2, ATXN1, FAM153CP, ZNF619, CDH24, CSNK1D, PTPDC1, CCDC87, PPM1H, MRPL11, KDM4D, RBM18, NAPRT, ENPP4, ANKRD18A, HCFC2, RPP40, NIT2, GNRHR2, ARHGAP20,
PLPP4, PPIC, PTPN18, INTS12, SLC39A8, SMG7, ATM, SWT1, ELFN2, ZNF573, TMEM50A, ZNF767P, USO1, RNASEH1, SARNP, HSPD1, ANKHD1-EIF4EBP3, TESK1, CDYL2, PKN1, LIF, H4C6, P2RY1, ARMC2, PIP5K1C,
VMP1, RASL11B, OSBP2, RTL8A, NOPCHAP1, CD24, SEPTIN9, SLC4A4, ADAMTS6, UBE2G2, SENP2, HPCAL4, MAD2L1, C8orf33, ELMO2, KCNAB2, COMMD3-BMI1, H2BC14, NDE1, CSAD, PNO1, LOC100505666, RRAGC, SMIM7, PTPRG,
ZFP69B, MRPL50, DCTN5, ARPIN, LAMB2, GXYLT2, ANAPC1, TTC14, GCOM1, TMA16, RNGTT, CIAO3, GPX1, CGRRF1, RBM8A, SAMHD1, TRMT6, RIN3, AKR7A2, WDFY3, USF1, NAA38, CCDC39, TMEM161B, ST3GAL3,
PLOD3, SNRPD3, DYNLRB1, HEPHL1, CD302, ZNF718, UBE2W, RTL10, VPS26C, SETD2, SUMO3, WDSUB1, LIG1, TRAFD1, AKIP1, SMCO4, DDX52, NAA60, SKP2, HTT, AP1S2, BRPF3, CERS5, ZCCHC17, PACRGL,
INO80B-WBP1, ZNF440, LOC283194, U2AF1L4, TRANK1, TPRG1L, RFC4, MIR4787, DDX6, INPP5K, ZFP90, NDUFS8, XPC, AKAP11, BABAM1, MNS1, GMPR, LRFN2, SLC35F1, RPPH1, STRIP1, MIR933, DTNBP1, ACYP2, GTF2E1,
PIGK, STXBP4, ANKRD13D, GEMIN6, SLC30A3, STAM2, ZNF540, ADAMTSL4, KICS2, ZNF438, CDH10, SMG5, BBS4, ZNF341, SUSD3, MIR210, DAPK2, C14orf132, LOC286189, VBP1, CIDECP1, MDH2, EEF1G, CASK, FKTN,
CZIB, DEPDC1, MIR4497, PLCD4, BRK1, BRCC3, TMEM106A, RAB19, STT3A, SUGT1, ZNF420, LRIF1, PITX3, TBX2, WNT10A, TYMS, CD99P1, TOB2, SDK2, KIF6, RBM48, MIR3178, RFX1, CFAP418, GAPVD1,
CIRSR, THAP5, SYNGR1, LOC100270804, CNOT10, TEKT1, TEX30, GNS, RNF113A, RPS6KB1, POLK, SENP3-EIF4A1, URB2, COL4A1, TNFRSF11B, DHX57, STK33, CHST2, IFIT2, EIF5, POLR2F, ZNF521, ETFRF1, KLC1, ST8SIA4,
FOXI3, ATP8A1, RBMX2, RBBP5, PJA1, MCOLN3, SOWAHB, GNL3L, ARFGEF1, CNNM3, GK, TAF5L, KIAA0232, ZNF805, BTC, GNPTG, GPBP1L1, LOC730102, TARDBP, YAE1, YME1L1, SOX2, BBS9, SLC22A5, KLHL27,
POLE, AP3M1, INTS4, RANBP10, CCDC138, GNA12, RAB3IL1, MUTYH, ZNF595, IMP4, BEX2, H4C1, TMEFF1, NRM, DCTD, PRXL2C, ABCC4, SESN1, SBF2, DEPTOR, EFHC1, NUFIP1, RABL3, ADCK1, ZMIZ1,
EPM2A, NAP1L3, SAMD9L, WDR7, TMEM143, PIAS4, HOXB13, AMER1, PEX1, MAP2K2, APLP1, IFT122, C3orf80, NDUFB4, FNDC4, ADORA1, ERMAP, PTPRJ, ABHD6, LOC100507053, TLL2, MOCS1, SARS2, MTFR1L, ZBTB1,
TDRD7, TMEM167A, ZNF417, CCDC160, ARHGEF17, INTS3, FDXACB1, DCLK2, FIBCD1, RYBP, WDR89, ACVR2A, ZNF490, ZNF610, PPFIBP2, DDX51, ZNF432, SEC24C, EIF2B1, IFT56, SMIM13, LNP1, THAP8, KIFC2, MYCBP,
GABPA, TIAM1, DYNLT2, RANBP1, HLA-L, CPAMD8, DPY19L3, TNKS2, LMNTD2, SHISA2, FAM241B, BCKDHB, RHOV, ORC1, ZYG11B, EIF2A, STXBP6, ATG2B, GRWD1, PDSS1, PRPSAP2, TEPSIN, GMPPA, RGS10, ATXN1L,
PSPH, HMOX2, SMARCA4, D2HGDH, RAB27B, LSR, NDUFAF7, CLPTM1L, TRAPPC13, PPP6R2, VAMP1, HEATR5B, ZSCAN20, NPAS2, WDR37, PCCA, BOK-AS1, AFDN, ABCB7, SMARCE1, NECTIN3, SPATA6L, LRRC23, RFX8, CDK7,
SLFN11, EPHX4, TPD52L2, MRPS14, KIF21B, PI4KA, SLC36A4, IRAK4, FLVCR2, AP3B1, SLIT2, MCOLN2, UACA, NEDD8, SLC18B1, ACP1, MISP, JMJD4, FBXL6, IPMK, ACOX3, IQUB, AGO2, ZNF513, ASIC1,
NDUFA13, SLC25A51, FBXL8, MOXD1, SAMD15, ZFPM2, HDAC11, UBQLN4, FPGT, TMEM232, SCN5A, NSA2, MTMR9, OAS1, ANK2, XRCC5, SHPRH, IFT27, HMGN2, ZBTB21, THAP7, HERC1, WDR6, HAP1, ROM1,
ITPKB, C17orf100, YPEL3, SDHAF4, ZNF791, SNORD104, SDHAF1, GINS2, PGM5P2, PCOLCE2, PLPPR1, STOX1, RBL2, PLCXD1, ETF1, TADA2B, ATP6V1C2, SLC16A1, FAM168B, CIMIP2C, CAMLG, CHLSN, CERS4, BTN3A1, ARHGAP12,
CBS, CLASRP, STIL, ABHD18, BRAP, KCTD2, CACNA2D1, IGSF9B, HCFC1, CDC23, ZNF813, TRAF2, NCAPH, ARHGEF9, JAZF1-AS1, AGBL5, WIZ, TRNT1, MARCHF3, HCCS, FIBP, ERVMER34-1, DOK1, MLF1, DISP2,
IGF1R, ERP44, IBA57, TRMT1L, TUBB2A, NFKBIB, AUNIP, GCA, PPP2R3C, PIH1D2, SLC44A2, VPS13B, COL22A1, PLAGL2, SLC16A12, CARS1, SLC35E1, RAD51, PRMT5, PRPF31, TLR3, WASL, CLIP1, ATAD3B, CISD2,
PCP4L1, SCAMP1, SNX10, EFNA4, NTHL1, IFT52, DYM, TM2D3, CYP39A1, POLR2J3, AFG1L, MTMR12, SEMA6D, MCRS1, PDGFD, COA3, ZNF708, MAVS, EPHB1, REPS2, USP34, VEZT, PGBD4, LRRC58, ENY2,
DNAAF8, THAP6, USP28, SLC9B1, MED23, PXMP4, COG8, HMG20B, ANKRD18DP, TSR3, OAF, MAF1, GTPBP10, DHRS4L1, COX5B, CPEB1, GBA1LP, CPSF4, TAF1A, SMIM20, ERI2, MAP6D1, RIT1, SPAST, RCN2,
DDIT4L, SAFB, CDKN2D, GART, ZNF697, SNPH, FLYWCH2, RANBP6, TCEANC, POLG, VCPKMT, NKRF, SNX16, NTAQ1, ZFP28, TUBD1, PLCXD2, WFS1, MIR636, UBXN7, QARS, C1orf220, FAM171A1, PRC1, C6orf52,
B9D2, SSBP1, ST3GAL5, STAG1, PUM3, PRDX5, CCDC9, POMZP3, PLEKHH2, DHPS, TBC1D13, DNAH3, GUSBP5, TRAM1L1, ZNF275, STRIP2, MTIF2, DDX54, COL5A3, NME4, CREB3L4, SLC47A1, WAPL, WWC2-AS2, MDGA1,
TMEM192, RAB33B, SLC9A2, CYRIB, HDAC5, ETFDH, GATD3, SPIRE1, FAN1, ITFG1, DNAAF4-CCPG1, GRPEL1, EMC4, ZCCHC14, BLTP3A, FAM171B, SCFD1, PLRG1, TMCO1, CTR9, ATP5MC1, ENO4, DDX19A, RAB11FIP1, NEDD8-MDP1,
NHLRC1, CRELD1, APBA1, TLR5, CDKN2A, GRAMD1A, TOP2B, GAK, WASHC2C, PKD2L2, PAK5, HEXA-AS1, HEMK2, STRADB, EGR4, TTC1, RAD51AP2, STAG3L4, CEP19, VPS53, PPP1R3G, FTSJ1, RTP4, GABPB1-IT1, RCE1,
UBR4, UBALD2, ZNF547, GOT1, ACP2, EDN1, SLC35A4, ZC3H18, ATP9B, RFNG, DHFR2, TMEM154, SLC6A17, IDUA, TMEM229B, LYRM9, ZER1, LMTK2, LOC100268168, HSPE1-MOB4, PHYHIPL, AMZ2, LOC554223, FASTKD4, CC2D2A,
SEC61A2, TRUB2, MAP2K5, TRIP12, RIC8B, TSPAN2, C2orf42, BMS1P4, SOX12, RBM15, EMC3, PLPP6, HPS4, MZT1, DNAJA1, MCF2L2, SLBP, DUSP10, ENTPD2, MED22, UNC5D, MYBBP1A, ANKRD63, FBXW9, BARX2,
CSTF2T, MANEAL, ARHGAP33, FUCA2, SNORA9, EFNA5, C4orf36, RHOT1, SNORA71D, SH3KBP1, DAAM2, REV3L, SLC29A3, CSGALNACT2, RGS7, MIR4322, PCDHGB4, VPS28, TOX, LSM7, USP7, PREX1, LY6E, SLC45A3, ALKBH1,
RGS9BP, PABIR1, MGC45800, ALAS1, ANO10, COPE, ZNF271P, COLGALT2, RABEP2, RNF170, ENGASE, MFAP3L, PTK2, DEGS1, MRPS24, TRAPPC11, LYRM2, GINM1, TMEM127, EPHA4, QPCTL, MIR2682, SP140L, AP5Z1, STX4,
KIF5A, C8orf82, HDGFL3, PSMC5, LOC399815, ZNF546, VANGL2, HAGH, SCAMP4, TTC23L, SKIL, KHK, SCYL3, BOLA3-DT, POM121L2, MRPS35, APMAP, QTMAN, SYT17, UPF3B, OSTF1, FEN1, YIF1A, HIC2, ALDH5A1,
EDC3, NHEJ1, SHH, LRRC8E, ADAM9, CCDC22, DPY19L2P4, ZNF594, SPSB1, ATP6AP1, C14orf93, PLCG2, P2RX7, ZC3H15, IL17RB, ARHGEF10, TBC1D10A, CDC37L1, PALM2AKAP2, PIGM, CEP162, CTSH, FHIT, COMMD2, ARG2,
ZNF211, PHF5A, SMIM8, SIAH3, LSM1, TIMMDC1, AGO4, SCML2, DYNC2I2, MMAA, HLA-H, CCDC157, JOSD2, BLM, LRRC49, ZNF25, SDF2L1, PGS1, PPP1R42, LZIC, CCDC88C, COPS2, RNF121, MIR564, ANXA7,
VAV2, ZKSCAN2, PRH1-PRR4, RPAIN, NBR2, MRPS15, PEX11G, LOC100507250, TANGO6, HS3ST1, ZFAND4, TMEM219, MIR4469, CLEC2B, SYT10, NME6, PIN4, ATP6V0D1, XRCC3, TMEM248, CDC123, UBAC2-AS1, FERMT2, INTS2, MFN1,
GFPT2, SYVN1, GBX2, BTN3A2, GRK2, FBXO42, CHCHD2, CASKIN2, MRPS28, PPAN, SPECC1, ZNF677, TMEM74, USP51, SLC25A46, DIAPH3, FAM114A2, DPY19L4, RRAGD, ZNF142, BMS1, SPA17, FAHD2A, KCNH3, LOC100289495,
GRAMD2A, THAP7-AS1, OTUD6B, PGM2, CCDC171, SDSL, ADAMTS15, ITPKA, NEDD4, METAP1D, SAMD9, DHDDS, FBH1, ZNF740, HARS1, UNC13B, ZSCAN12, ECD, CNST, SPR, AMIGO1, GALM, CDKN2AIP, B4GALNT4, ZSCAN16,
BCO1, FUBP3, STX8, TTC39A, LOC643201, VTRNA1-3, PARD3B, ISM2, HHEX, STEAP1, ZNF785, MSTO1, GLE1, LOC100288069, YPEL1, ZNF585A, EBP, CTF1, ZNF511, DUOX1, IDI1, ERAL1, FTSJ3, MPST, CCDC102A,
TEX22, NCRUPAR, RPS6KA5, HOTTIP, PSMG3, MXD4, PRIM2, TAF3, SULT4A1, ISL2, TMEM208, ZNF274, ZC3H3, SNORA26, ARHGDIA, ZNF876P, LIMD1, PCGF1, FRMPD4, NSL1, MICOS10, LRP3, CTH, TYK2, ZNF577,
HDX, MIR2861, KDM1B, EDRF1, MIS18A, HAUS5, DCLRE1C, LETM2, HINFP, ARF3, LINC00339, CLGN, TMEM42, IKBIP, NUDT16, PQBP1, RP9, ARFGEF3, PHOSPHO1, MLPH, TGIF2-RAB5IF, FAM13B, ABCD3, EIF3I, KLF14,
SLC30A7, TSPAN9, MIR4767, EEPD1, LOC148413, ZSCAN30, TTF2, EMID1, FAM3A, GOLGA1, NOC4L, PCYOX1L, DNAL4, COL14A1, LPCAT4, LDAH, ZFP37, EOGT, CACNB4, PEPD, CWC15, PPP1R12C, PODXL2, ZNF257, NKD1,
SPICE1, FAM24B, GRK3, PHKA2, DLX2, PDK3, SOX5, TIGD1, FSIP2, SPCS1, ABHD11, PIK3CA, WDR3, TUT4, PER2, FBXL19-AS1, ENKD1, LOC100506469, FNIP1, PRORSD1P, ILDR2, GSS, CCDC144BP, IRGQ, NECAP1,
CENPO, YJU2, SLC46A1, DYNC1LI2, PEMT, DRC11, PGAP6, KANK1, ZBTB40, USP35, WDPCP, RNF152, RPAP3, NAGPA, MPHOSPH10, TICAM2, ANKRD44, ZNF14, MTF1, WDR5B, CCDC24, SLC66A1, JPH1, ABHD10, PNPO,
MCM4, DCPH1, SYNC, SLC4A11, SPOCK3, SIPA1, MACROD2, PTOV1, AGO3, PAK1IP1, SFXN2, AIFM1, SIRT2, PRDM10, PRRT3, WDR45, SELENOM, CHMP6, GBX1, ISG20L2, TBCCD1, PFKFB4, MIR4783, TRIM2, FAM221A,
TLNRD1, FAM24B-CUZD1, OR2L13, NPAT, CPTP, ANAPC2, LMBRD2, IMPDH1, RUFY1, NUBPL, ZNF658, HTR7P1, LRRFIP2, NUDT21, ZNF843, ZNF653, XRCC4, SVIL, KNOP1, REX1BD, ARL2, ICA1L, LOC554206, LYSET, XAB2,
VPS54, KCTD7, TRMT61B, ZIC2, EEF1E1-BLOC1S5, MFSD6, ZRANB3, CEP131, MTRF1, LOC100289511, POU2F1, MRNIP, RMND5A, ELMOD1, PRSS12, LACTB2, ERI3, HDHD5-AS1, HRH1, ZNF623, LOC100132356, RETREG3, HCG25, RAB40B, UQCRC2,
CFAP70, ZKSCAN3, CEP152, KCNS2, RIPPLY2, AAGAB, RSPRY1, MIDEAS, RELL1, MRPS12, ADGRV1, CABYR, RUSF1, THADA, DYRK1A, ANKRD20A11P, LRRIQ3, PCDHGB7, PDZRN3, OVCA2, FBXO38, ZNF451, DHX30, SSX2IP, IFIT1,
LOC100288974, ALKBH4, TMEM68, TTK, H2BC21, C19orf33, ZNF790, SH3PXD2B, BMAL2, TMEM145, TYW3, APOL6, MSRB1, FAU, CENPN, FMN1, EEF1E1, SLC5A6, ZCCHC10, TRPA1, METTL14, STRN4, RELL2, COQ3, ZNF175,
GRPEL2, PITPNC1, HASPIN, EXOC7, ABRACL, SMC2, XKR8, KRT7, UQCR11, DCAF8, DENND5A, BAHD1, HOXA4, CGNL1, LAMTOR5, PDHB, ZNF586, NPAS3, ZNF33A, IFNLR1, SLC30A10, STAT5B, TMEM80, LPAR5, CAMKK1,
DGCR8, SLC35A3, FAM86DP, ZNF605, RMC1, TMEM205, FAM216A, ZNF689, MRPS18C, CES1P1, CACNG4, ZNF286A, AXIN2, ARK2C, ZNF408, DNLZ, CCDC92, MSX2P1, NALCN, TLE6, LRPPRC, TONSL, FRA10AC1, SCO1, BPGM
